Organism: Homo sapiens
Source: GenCC gene-disease validity submissions

Genes (1):
- FDXR (ferredoxin reductase): definitive (autosomal recessive, ClinGen) PMID:28965846 PMID:29040572

Disease: FDXR-related optic atrophy mitochondrial dysfunction syndrome
Identifier: MONDO:1060116
